Organism: Homo sapiens
Source: Probes & Drugs

Targets (4):
- AMPC: biochemical pActivity 4.05
- LMNA (lamin A/C): biochemical pActivity 7.2
- MAPT (microtubule associated protein tau): biochemical pActivity 4.93
- RORC (RAR related orphan receptor C): biochemical pActivity 5.1

Compound: PD231109
